Organism: Caenorhabditis elegans
Source: WormEnrichr library Coexpression Predicted GO Biological Process 2018
Set type: genes predicted for the term from their co-expression with genes already linked to it

Genes (200):
aat-3, acr-8, acy-1, acy-3, aex-3, afd-1, ajm-1, alg-1, apa-2, apl-1, atf-2, atgp-1, B0198.3, bicd-1, blmp-1, bug-1, cam-1, cbp-1, ccb-1, ccep-290, cdh-3, cdh-4, cdk-14, ced-11, ceh-20,
ceh-6, cfi-1, chd-3, che-12, che-2, che-3, clec-78, cls-3, col-121, col-76, col-99, cpna-5, crb-1, cst-2, cwn-1, daf-19, daf-3, ddr-1, deb-1, dep-1, dgk-1, dgn-1, dlg-1, dpy-17, dpy-22,
dpy-23, dre-1, dys-1, ebax-1, efn-2, egl-10, egl-15, egl-19, egl-2, egl-30, egl-44, egl-46, elks-1, epi-1, exc-5, exc-7, F10E7.9, F14B4.1, F43B10.1, F47G4.4, fmi-1, frm-2, frm-3, ftt-2, gap-2,
gbb-1, gid-2, gldi-7, gpa-7, grdn-1, hbl-1, hda-4, hlb-1, hst-3.2, jac-1, jmjd-3.1, jnk-1, jph-1, kal-1, kin-29, klc-2, kpc-1, lad-2, lam-2, ldb-1, let-526, lgl-1, lin-10, lin-14, lin-17,
lin-2, lin-59, lrch-1, lrk-1, lrp-2, mab-20, madd-2, magi-1, mapk-15, mec-8, mig-10, mig-15, mig-6, mrp-1, myrf-2, nab-1, nhr-3, nlg-1, nsy-1, nsy-4, olrn-1, pac-1, pat-2, pha-4, plc-1,
plx-2, pry-1, ptp-3, ptrn-1, R09E10.5, rbc-1, rgl-1, rhgf-2, rpm-1, rrc-1, sad-1, sax-3, sdn-1, sem-4, set-16, shn-1, slo-1, slt-1, sma-1, sma-9, snf-1, spc-1, stn-1, sup-12, sup-37,
syd-1, syd-2, syg-1, syg-2, ten-1, tln-1, tmc-1, toca-1, tol-1, tpa-1, ttx-1, tub-2, twk-11, twk-39, uig-1, unc-10, unc-103, unc-104, unc-112, unc-115, unc-13, unc-14, unc-18, unc-2, unc-3,
unc-31, unc-33, unc-36, unc-41, unc-44, unc-5, unc-51, unc-53, unc-6, unc-64, unc-68, unc-70, unc-73, unc-79, unc-80, unc-83, unc-86, unc-9, vab-10, vab-3, Y67D8C.9, zag-1, zfh-2, zfp-1, zoo-1

Gene set: regulation of sensory neuron axon guidance (GO:1905489)
